SNORA22 (Homo sapiens): relations recorded in curated interaction databases

SNORA22 interacts with RNA28S5 (IntAct) [PMID 27184079].